# RPA2

Organism: Homo sapiens
Source: Harmonizome dataset Pathway Commons Protein-Protein Interactions
Set type: interacting protein
Association: protein-protein associations from low-throughput or high-throughput protein-protein interaction data
Measurement: association by data aggregation

replication protein A2, 32kDa.  (NCBI Entrez Gene Database, 6118)

Genes (1027):
AARD, AARS1, ABCF1, ACACA, ACLY, ACOT13, ACP5, ACTA2, ACTB, ACTBL2, ACTN4, ACTR3, ADAR, ADCY5, ADD1, AFDN, AHNAK, AIMP2, AKAP8, AKR1C1, ALDH18A1, ALDH1B1, ALDOA, ALPP, ALYREF,
AMBRA1, ANP32A, ANP32B, ANXA1, ANXA2, AP1B1, AP2A1, AP2A2, AP2B1, AP2M1, APC, APEX1, APOBEC3C, APP, ARF6, ARG1, ARHGEF1, ARHGEF2, ARID3A, ARID3B, ARL2, ARPC1B, ARPC2, ARPC3, ARPC4,
ASF1A, ASF1B, ASPH, ATG13, ATG16L1, ATIC, ATM, ATP5F1A, ATP5F1B, ATP5F1C, ATP6V0D1, ATP6V1A, ATP6V1B2, ATR, ATRIP, AURKA, AZU1, BAG2, BAG6, BANF1, BBX, BCAP31, BCAS2, BCLAF1, BID,
BLM, BMP2K, BRCA2, BROX, BUB3, BZW2, C19orf53, C1QBP, CACYBP, CALCOCO2, CALD1, CALR, CALU, CAMSAP3, CAND1, CANX, CAP1, CAPRIN1, CAPZA1, CAPZB, CAV1, CBX1, CBX3, CCAR1, CCDC59,
CCDC86, CCNH, CCNO, CCSER2, CCT2, CCT4, CCT5, CDC45, CDC5L, CDH1, CDK1, CDK7, CDKN2AIP, CELF1, CELF2, CENPV, CEP126, CFB, CFL1, CGGBP1, CHCHD3, CHD1L, CHD4, CHEK1, CHERP,
CHLSN, CHTF18, CIRBP, CKAP5, CLIC2, CLIC5, CLINT1, CLNS1A, CLSPN, CLTB, CLTC, CMAS, CMSS1, CNBP, CNN2, CNOT1, COA5, COBL, COG5, COG7, COMT, COPA, COPB1, COPE, COPS6,
CORO1B, CORO1C, CPNE1, CPSF1, CPSF6, CPSF7, CRCP, CREBBP, CRMP1, CRY1, CSNK1A1, CSNK1A1L, CSNK2A1, CSNK2A2, CSNK2B, CTCF, CTSG, CTTN, CUL1, CUL3, DAB2, DAZAP1, DDA1, DDB1, DDB2,
DDX1, DDX17, DDX18, DDX21, DDX23, DDX28, DDX3X, DDX3Y, DDX46, DDX47, DDX5, DDX54, DDX6, DECR2, DHX15, DHX30, DHX36, DHX9, DIAPH1, DIDO1, DIMT1, DIS3L2, DIXDC1, DLD, DLST,
DNA2, DNAJB1, DNAJC9, DNTTIP1, DR1, DRAP1, DSG2, DSP, DTX3L, DUS3L, DYNC1H1, DYNLL1, DYNLL2, ECPAS, EDC4, EEF1A1, EEF1A2, EEF1B2, EEF2, EFTUD2, EGFR, EIF2S1, EIF2S2, EIF2S3, EIF3B,
EIF3F, EIF3K, EIF4A1, EIF4EBP3, EIF4G2, EIF4H, EIF5, EIF5B, ELAVL1, ELOC, EMD, EMG1, ENO1, EPB41, EPN1, EPRS1, EPS15, ERGIC1, ERI1, ERLIN2, ESRP2, ESYT1, ESYT2, EWSR1, EXO1,
EXOSC10, EXOSC7, EXOSC8, FAAP100, FAM107B, FANCA, FANCB, FANCC, FANCD2, FANCE, FANCF, FANCG, FANCI, FANCL, FANCM, FARSB, FAU, FBH1, FBL, FDFT1, FEN1, FERMT3, FGFBP1, FKBP15, FLNA,
FLNB, FLOT1, FLOT2, FN1, FOLR1, FOXK1, FSCN1, FTSJ3, FUBP3, FUS, FYCO1, FYTTD1, G3BP1, G3BP2, G6PD, GALE, GAPDH, GAR1, GART, GDF15, GDI2, GEMIN4, GEMIN5, GFAP, GLRX3,
GLUD1, GMPS, GNAI1, GNAI2, GNAI3, GNAS, GNB1, GNB2, GNB4, GNG12, GOLM1, GPATCH4, GSTK1, GSTO1, GTF2H1, GTF2H3, GTF2I, GTF3C2, GTPBP4, H1-0, H1-10, H1-2, H1-3, H1-4, H1-5,
H2AC1, H2AX, H2AZ2, H2BC1, H2BC11, H2BC12L, H4C6, HADHA, HCFC1, HDAC1, HERC2, HERPUD1, HES1, HLTF, HMGA1, HMGA2, HMGB1, HMGB2, HMGB3, HNF1A, HNF4A, HNRNPA0, HNRNPA1, HNRNPA1L2, HNRNPA2B1,
HNRNPA3, HNRNPAB, HNRNPC, HNRNPCL1, HNRNPD, HNRNPDL, HNRNPF, HNRNPH1, HNRNPH2, HNRNPH3, HNRNPK, HNRNPL, HNRNPLL, HNRNPM, HNRNPR, HNRNPU, HNRNPUL1, HP1BP3, HSBP1, HSF1, HSPA1B, HSPA5, HSPA7, HSPA8, HSPA9,
HSPB1, HSPG2, HUS1, IDI1, IFI16, IGF2BP1, IGF2BP3, IGF2R, ILF2, ILF3, ILK, IMPDH2, INTS1, INTS3, INTS6, IPO4, IPO5, IQCH, IQGAP1, ITGA4, ITGA5, ITGAV, ITGB1, KANK2, KARS1,
KCNAB2, KDM1A, KHDRBS1, KIDINS220, KIF5B, KIFC1, KIN, KLF16, KPNA2, KPNB1, KRT1, KRT10, KRT18, KRT2, KRT31, KRT5, LAMA5, LASP1, LCP1, LDHA, LDHB, LGALS1, LGALS3BP, LIG3, LIMA1,
LIMCH1, LIN28A, LIN28B, LLGL2, LMAN2, LMNA, LMO7, LRBA, LRIF1, LRPPRC, LRRC59, LSM12, LUC7L2, LYZ, MACF1, MAP4, MAPRE1, MARCKS, MARK2, MATR3, MAZ, MCM2, MCM3, MCM4, MCM5,
MCM6, MDC1, MDH2, MDM2, MDN1, MED31, MED4, MEN1, METTL17, MFAP2, MGME1, MGMT, MIDEAS, MISP, MNAT1, MND1, MNDA, MON1B, MORF4L2, MOV10, MPG, MPO, MPP1, MPRIP, MRE11,
MRPL13, MRPS2, MRPS23, MRPS28, MRPS34, MRPS6, MRPS9, MRTO4, MSH2, MSH3, MSH6, MSI2, MSN, MTHFD1, MTREX, MYH10, MYH11, MYH9, MYL12B, MYL4, MYL6, MYO1B, MYO1C, MYO1E, MYO1F,
MYOF, NAA15, NACA, NAPA, NAPG, NARS1, NAT10, NBN, NCBP1, NDE1, NDEL1, NDUFA2, NDUFA5, NDUFA9, NDUFAF7, NDUFS3, NDUFV2, NECAP2, NEK9, NEURL4, NFAT5, NHP2, NIPBL, NOL7, NONO,
NOP58, NOP9, NPM1, NRF1, NTHL1, NTPCR, NUCLEOLIN, NUDT21, NUDT5, NUMA1, NUP155, NUP205, NUP210, NUSAP1, NXF1, OLA1, ORC1, ORC2, ORC4, ORC5, PA2G4, PABPC1, PABPC4, PABPN1, PAFAH1B1,
PAFAH1B2, PAICS, PAIP1, PAN2, PARP1, PARP12, PARP14, PARP2, PARP9, PATL1, PCBP1, PCF11, PCMTD1, PCNA, PDAP1, PDCD10, PDCD5, PDHB, PDIA6, PDLIM5, PDS5A, PEG10, PELP1, PES1, PFDN2,
PFKL, PFKP, PGAM5, PGK1, PGRMC1, PHB1, PHGDH, PI4KA, PICALM, PKM, PKP3, PLOD1, PLOD2, PMPCB, PNKP, POLA1, POLA2, POLB, POLD1, POLD2, POLD3, POLD4, POLDIP3, POLE, POLE2,
POLG, POLG2, POLR1B, POLR1C, POLR1D, POLR2C, POLR2E, POLR2H, POLR3A, POLR3B, POLR3C, POLR3D, POLR3E, POLR3F, POLR3H, POLRMT, POU2F1, PPIA, PPID, PPP1CA, PPP1CC, PPP1R10, PPP1R12A, PPP2CA, PPP2R1A,
PPP2R5D, PRDX1, PRDX3, PRDX6, PRIM1, PRIM2, PRKACA, PRKCB, PRKDC, PRMT1, PRMT5, PRPF19, PRPF4, PRPF40A, PRPF6, PRPF8, PRPS2, PRRC2A, PSIP1, PSMA2, PSMA5, PSMA6, PSMB1, PSMB2, PSMB3,
PSMB5, PSMC3IP, PSMC6, PSMD11, PSMD13, PSMG1, PSMG2, PTBP1, PTGES3, PTRH1, PUF60, PURB, QARS, QKI, RAB10, RAB11B, RAB13, RAB14, RAB1A, RAB2A, RAB35, RAB5C, RAB6A, RAB6B, RAB7A,
RAB8A, RAC1, RAD1, RAD21, RAD50, RAD51, RAD51C, RAD52, RAD9A, RAE1, RAI14, RALY, RAP1B, RAP2B, RAVER1, RB1CC1, RBBP4, RBFOX2, RBM10, RBM12, RBM14, RBM15, RBM25, RBM26, RBM27,
RBM28, RBM3, RBM39, RBM4, RBM48, RBMS1, RBMX, RCC1, RCC2, RCN1, RCN2, RECQL, REPIN1, RFC1, RFC2, RFC3, RFC4, RFC5, RFWD3, RIF1, RMC1, RMI1, RMI2, RNASE3, RNASEH1,
RNH1, RNMT, RPA1, RPA3, RPA4, RPL10A, RPL10L, RPL12, RPL13A, RPL14, RPL15, RPL17, RPL18, RPL18A, RPL19, RPL21, RPL22, RPL23, RPL23A, RPL24, RPL26, RPL26L1, RPL27A, RPL28, RPL29,
RPL31, RPL32, RPL35, RPL36, RPL36A, RPL37, RPL38, RPL4, RPL5, RPL6, RPL7, RPL8, RPLP0, RPLP1, RPLP2, RPN1, RPRD1B, RPRD2, RPS10, RPS11, RPS13, RPS14, RPS15, RPS15A, RPS16,
RPS17, RPS18, RPS2, RPS23, RPS24, RPS25, RPS26, RPS28, RPS29, RPS3, RPS3A, RPS4X, RPS4Y1, RPS4Y2, RPS5, RPS6, RPS7, RPS8, RPS9, RPUSD3, RSL1D1, RSU1, RTCA, RTCB, RTEL1,
RTN4, RTN4RL2, RTRAF, RUVBL2, SACK1B, SACK1H, SAFB, SAFB2, SAR1A, SATB1, SCAF4, SCAMP3, SCRIB, SDF4, SEC22B, SEC23B, SEC24B, SEC24C, SEC61B, SEH1L, SEPTIN2, SEPTIN9, SERBP1, SERPINB12, SERTAD3,
SET, SF1, SF3A1, SF3A2, SF3A3, SF3B1, SF3B2, SF3B3, SFN, SFPQ, SH3GLB1, SIPA1, SLC17A9, SLC25A1, SLC3A2, SLFN11, SMAP2, SMARCA5, SMARCAL1, SMARCC2, SMC1A, SMC2, SMC3, SMC4, SMCHD1,
SMCR8, SNAP23, SND1, SNRNP200, SNRNP40, SNRNP70, SNRPA, SNRPA1, SNRPB, SNRPB2, SNRPD2, SNRPD3, SNRPE, SNU13, SOX15, SOX9, SPATS2L, SPECC1, SPTAN1, SPTBN1, SRBD1, SRI, SRP14, SRP9, SRSF1,
SRSF2, SRSF3, SRSF4, SRSF5, SRSF6, SRSF7, SRSF9, SSB, SSBP1, ST13, STAT3, STAU1, STIP1, STOM, STON2, STRBP, STX4, STXBP3, SUB1, SUPT16H, SUPT5H, SYCP2, SYMPK, SYNCRIP, SYNE1,
TAF15, TAGLN2, TARDBP, TARS1, TBK1, TCERG1, TCOF1, TDP1, TECPR1, TERF2, TEX10, TEX15, TFAM, TFPI, TFRC, TGM2, THAP11, THOC1, THOC2, THOC6, THOC7, THRAP3, THYN1, TIA1, TIAL1,
TIMELESS, TIPIN, TK1, TKT, TLE1, TLN1, TMEM214, TMEM33, TMOD3, TMPO, TOP1, TOP2A, TOP2B, TOP3A, TP53BP1, TPD52L2, TPM2, TPM3, TPM4, TPR, TPRKB, TPX2, TRAP1, TRIM28, TRIP12,
TRMT6, TSLIG2, TSLIG3A, TSLIG3B, TSR1, TTC9C, TTLL12, TTN, TUBA1C, TUBA4A, TUBB, TUBB2A, TUBB4B, TUBB6, TUT4, U2AF1, U2SURP, UBA52, UBC, UBE2L3, UBE2M, UBE2N, UBE2T, UBQLN2, UBXN1,
UHRF1, UNC119, UNG, USP10, USP15, USP39, USP7, UTP14A, VAPA, VASP, VCL, VPS26A, VPS28, VPS35, WAPL, WASHC4, WASHC5, WDHD1, WDR3, WDR33, WDR82, WRN, XPA, XPO1, XRCC1,
XRCC5, XRCC6, XRN1, XRN2, YBX1, YBX3, YES1, YTHDF1, YTHDF2, YTHDF3, YWHAB, YWHAE, YWHAG, YWHAH, YWHAQ, YWHAZ, ZC2HC1A, ZC3HAV1, ZCCHC8, ZFP91, ZFR, ZNF346, ZNF598, ZNF638, ZNF787,
ZW10, ZYX

Link: http://www.ncbi.nlm.nih.gov/gene/6118
